# maintenance of postsynaptic density structure

Organism: Mus musculus
Source: Gene Ontology annotations
Aspect: biological process
Evidence codes: IDA direct assay; IEA electronic annotation; IEP expression pattern; IMP mutant phenotype; ISO sequence orthology

A process which maintains the organization and the arrangement of proteins in the presynaptic density.

Genes annotated directly (6):
- Prickle1 (prickle planar cell polarity protein 1): involved in, IDA (occurs in glutamatergic synapse; occurs in hippocampal formation) PMID:34613779; IMP (occurs in glutamatergic synapse; occurs in hippocampal formation) PMID:34613779
- Dgkz (diacylglycerol kinase zeta): involved in, IDA (occurs in Schaffer collateral - CA1 synapse) PMID:19229292; IDA (occurs in glutamatergic synapse; occurs in hippocampal formation) PMID:19229292; IEP (occurs in Schaffer collateral - CA1 synapse) PMID:19229292; IEP (occurs in glutamatergic synapse; occurs in hippocampal formation) PMID:19229292; 2 more
- Arf6 (ARF GTPase 6): involved in, ISO; IEA
- Prickle2 (prickle planar cell polarity protein 2): involved in, IDA (occurs in glutamatergic synapse; occurs in hippocampal formation) PMID:34613779; IMP (occurs in glutamatergic synapse; occurs in hippocampal formation) PMID:34613779
- Csmd2 (CUB and Sushi multiple domains 2): involved in, IDA (occurs in glutamatergic synapse; occurs in hippocampal formation) PMID:31068362; IMP (occurs in glutamatergic synapse; occurs in hippocampal formation) PMID:31068362
- Psd (pleckstrin and Sec7 domain containing): involved in, ISO

Genes annotated directly: involved in, IEA (13):
- Shank2 (SH3 and multiple ankyrin repeat domains 2)
- Tanc2 (tetratricopeptide repeat, ankyrin repeat and coiled-coil containing 2)
- Dlg2 (discs large MAGUK scaffold protein 2)
- Mpp2 (membrane protein, palmitoylated 2 (MAGUK p55 subfamily member 2))
- Dlg4 (discs large MAGUK scaffold protein 4)
- Magi2 (membrane associated guanylate kinase, WW and PDZ domain containing 2)
- Ppfia2 (protein tyrosine phosphatase, receptor type, f polypeptide (PTPRF), interacting protein (liprin), alpha 2)
- Dlg1 (discs large MAGUK scaffold protein 1)
- Shank3 (SH3 and multiple ankyrin repeat domains 3)
- Dlg3 (discs large MAGUK scaffold protein 3)
- Dlgap1 (DLG associated protein 1)
- Shank1 (SH3 and multiple ankyrin repeat domains 1)
- Ctnnd2 (catenin delta 2)

Identifier: GO:0099562
Parent terms: is a maintenance of postsynaptic specialization structure
